GO term: photoreceptor cell development
Species: Macaca mulatta
Database: Gene Ontology annotations
Description: Development of a photoreceptor, a cell that responds to incident electromagnetic radiation, particularly visible light.
Identifier: GO:0042461
Synonyms: photoreceptor morphogenesis
Parent terms: is a neuron development; part of photoreceptor cell differentiation
Child terms with annotated genes: photoreceptor cell morphogenesis (2); photoreceptor cell outer segment organization (5); eye photoreceptor cell development (9)
Aspect: biological process
Evidence codes: IEA electronic annotation

Genes annotated directly (2):
- FAM151B (family with sequence similarity 151 member B): involved in, IEA
- LOC696443: involved in, IEA

Further genes annotated to more specific terms (13):
A0A1D5QA68, AHI1, CDHR1, CFAP418, CRB2, DZANK1, NRL, PCARE, RDH13, RORB, SAMD7, TH, THY1
